Factor: TFE3 (transcription factor binding to IGHM enhancer 3)
Organism: Homo sapiens
Source: GTRD 20.06 (part 3 of 3)
Method: at least one ChIP-seq meta-cluster of the factor in the promoter, -1000 to +100 bp from the transcription start site

Bound genes, continued:
OPRM1 OPTN OR1AB1P OR7E14P ORC1 ORC3 ORC6 ORM1 ORMDL1 ORMDL2 ORMDL3 OS9 OSBP OSBP2 OSBPL10 OSBPL11 OSBPL6 OSBPL8 OSBPL9 OSCP1 OSER1 OSER1-DT OSGEP OSGIN1 OSMR
OSTM1 OTOP2 OTUD1 OTUD3 OTUD7B OVCA2 OXA1L OXA1L-DT OXLD1 OXSM P2RX4 P2RX6 P2RY6 P3H1 P3H3 PA2G4 PAAF1 PABPC1 PABPN1 PACC1 PACSIN2 PAFAH1B2 PAFAH1B3 PAFAH2 PAH
PAK1 PAK2 PALM PALMD PAM16 PAN2 PANK1 PANK3 PAOX PAPSS1 PAQR4 PAQR8 PAQR9 PAQR9-AS1 PARD6B PARK7 PARL PARM1 PARN PARP1 PARP10 PARP12 PARP16 PARP9 PARPBP
PATL1 PATL1-DT PATL2 PATZ1 PAXBP1 PBK PBRM1 PC PCBD2 PCBP1-AS1 PCCA PCCB PCDHB9 PCDHGB4 PCED1A PCF11 PCGF1 PCGF2 PCGF3-AS1 PCGF6 PCID2 PCLAF PCMTD1 PCNX4 PCNX4-DT
PCSK1 PCSK9 PCTP PCYT1A PDCD2L PDCD4 PDCD5 PDCD6IP PDCD6IPP2 PDE11A PDE4C PDE6D PDE7A PDE8A PDE9A PDF PDGFB PDGFRB PDHB PDHX PDIA3 PDIA4 PDIA5 PDIA6 PDIK1L
PDK1 PDK2 PDK3 PDK4 PDLIM1 PDP1 PDP2 PDPR PDPR2P PDRG1 PDS5A PDS5B PDSS1 PDSS2 PDXDC1 PDXK PDXP PDXP-DT PDZD7 PDZK1 PDZK1IP1 PEBP1 PECR PEDS1 PEDS1-UBE2V1
PEG3 PELATON PELP1 PELP1-DT PEMT PEPD PER1 PER2 PER3 PET117 PEX1 PEX10 PEX11A PEX11B PEX12 PEX14 PEX16 PEX26 PEX3 PEX5L PFAS PFDN2 PFDN4 PFDN5 PFKFB2
PFKFB3 PFKFB3-AS1 PFKFB4 PFKL PFKM PFN2 PFN4 PGAM5 PGAP6 PGBD1 PGBD2 PGBD4 PGBD5 PGF PGGT1B PGLS PGLS-DT PGM2L1 PGP PGRMC2 PGS1 PHACTR2 PHAF1 PHB1 PHF1
PHF10 PHF13 PHF20 PHF3 PHF7 PHGDH PHKB PHKG2 PHLDB1 PHLDB2 PHLPP1 PHPT1 PHRF1 PHTF1 PHYH PHYKPL PI4KA PI4KAP1 PIAS2 PIAS4 PIBF1 PICALM PIDD1 PIERCE1 PIERCE2
PIEZO1 PIEZO2 PIGF PIGG PIGL PIGP PIGQ PIGS PIGU PIGV PIH1D1 PIK3CB PIK3IP1 PIK3R1 PIK3R2 PIK3R3 PIK3R5 PIKFYVE PIM1 PIM2 PIM3 PIMREG PINK1 PINX1 PIP4K2C
PIP4P1 PIP4P2 PIP5K1A PIP5K1B PITHD1 PITPNC1 PIWIL2 PJA1 PKD1 PKD1L2 PKD1P6 PKD2 PKIB PKLR PKN2 PKNOX1 PKP3 PKP4 PKP4-AS1 PLA2G12B PLA2G4D PLA2G6 PLAG1 PLBD2 PLCG1-AS1
PLCH1 PLCXD1 PLCXD2 PLD1 PLD3 PLD6 PLEC PLEKHA3 PLEKHA7 PLEKHA8 PLEKHA8P1 PLEKHB1 PLEKHB2 PLEKHG2 PLEKHG4 PLEKHH3 PLEKHJ1 PLEKHM1 PLEKHM3 PLGRKT PLIN2 PLIN3 PLIN4 PLK1 PLK2
PLK3 PLK4 PLPP6 PLS1 PLSCR1 PLSCR4 PLXDC1 PLXNB1 PMFBP1 PMM1 PMPCA PMPCB PMS1 PMS2 PMS2CL PNISR PNKD PNLIPRP2 PNN-AS1 PNPLA2 PNPLA7 PNPLA8 PNPO PNPT1 PNRC1
PNRC2 POC1A PODXL2 POFUT3 POGK POGLUT1 POGZ POLDIP2 POLDIP3 POLE POLE2 POLE3 POLE4 POLG POLG-DT POLG2 POLH POLI POLQ POLR1C POLR1F POLR1G POLR1H POLR1HASP POLR2B
POLR2C POLR2J POLR2J4 POLR2L POLR2M POLR3B POLR3C POLR3D POLR3E POM121 POM121C POMGNT1 PON2 POP1 POP7 POR POT1 POTEF POU2AF1 POU2F1 PPA1 PPAN PPAN-P2RY11 PPARA PPARD
PPARGC1A PPCDC PPFIA3 PPHLN1 PPID PPIF PPIH PPIL3 PPIP5K2 PPM1A PPM1B PPM1G PPM1H PPM1M PPM1N PPP1R10 PPP1R11 PPP1R12A PPP1R12B PPP1R12C PPP1R13B PPP1R13B-DT PPP1R13L PPP1R15A PPP1R15B
PPP1R21 PPP1R35 PPP1R37 PPP1R3C PPP1R3E PPP1R9A PPP2CB PPP2R2A PPP2R3B PPP2R3C PPP2R5A PPP3CC PPP3R1 PPP4R2 PPP4R3A PPP4R3B PPP4R3B-DT PPP6R1 PPP6R2 PPT1 PPT2 PRAG1 PRAP1 PRCP PRDM1
PRDM10 PRDM11 PRDX1 PRDX4 PRDX5 PRDX6 PRELID1 PRELID2 PREPL PRICKLE2-AS3 PRICKLE3 PRIM1 PRKAB2 PRKACA PRKAR1A PRKAR1B PRKAR2B PRKCE PRKCH PRKCSH PRKCZ PRKD3 PRKD3-DT PRKRIP1 PRLHR
PRLR PRMT2IP PRMT3 PRMT5 PRMT6 PRMT7 PRMT9 PRNP PRO1804 PRORP PROSER1 PROSER2-AS1 PROX1 PROZ PRP4K PRPF18 PRPF19 PRPF3 PRPF38A PRPF38B PRPF40B PRPF6 PRPF8 PRPSAP1 PRPSAP2
PRR14L PRR3 PRR5L PRR7 PRRC2C PRRT1 PRRT1B PRRT3-AS1 PRSS22 PRSS51 PRUNE2 PRXL2A PRXL2B PSAP PSAT1 PSD2-AS1 PSMA2 PSMA2P3 PSMA3-AS1 PSMA5 PSMA6 PSMA7 PSMB1 PSMB3 PSMB6
PSMC2 PSMC3 PSMC3IP PSMC4 PSMD1 PSMD11 PSMD12 PSMD14 PSMD14-DT PSMD2 PSMD6 PSMD7 PSMD7-DT PSMD8 PSMD9 PSME3 PSME3IP1 PSME4 PSMF1 PSMG4 PSORS1C1 PSPH PSRC1 PSTK PTAR1
PTBP1 PTBP3 PTCD1 PTCH1 PTDSS1 PTDSS2 PTEN PTGES2 PTGES2-DT PTGES3 PTGR2 PTK7 PTMA PTP4A2 PTPN14 PTPN23 PTPN23-DT PTPN6 PTPRG PTPRG-AS1 PTPRH PTPRN PTPRN2 PTPRS PTRH2
PUM1 PUM2 PUM3 PURA PUS1 PUS10 PUS7 PUSL1 PVT1 PWP1 PWWP2A PWWP3A PXN PXN-AS1 PYCR1 PYCR2 PYGL PYROXD1 PYROXD2 PYURF PYY QARS1 QKI QPCTL QSOX2
QTGAL QTMAN QTRT1 R3HCC1L R3HDM2 R3HDM2-DT RAB11A RAB11FIP4 RAB11FIP5 RAB17 RAB17-DT RAB21 RAB22A RAB24 RAB26 RAB29 RAB2A RAB2B RAB31 RAB32 RAB33B-AS1 RAB35 RAB37 RAB39A RAB3C
RAB3D RAB3GAP1 RAB3GAP2 RAB42 RAB4A RAB4A-AS1 RAB5A RAB5C RAB5IF RAB6A RAB7A RABEP1 RABEP2 RABGAP1 RABGAP1L RABGGTB RABL2B RABL6 RACGAP1 RAD1 RAD17 RAD23A RAD23B RAD50 RAD51C
RAD51D RAD52 RAD9A RADIL RAET1K RAF1 RAG1 RALGAPA1 RALGAPB RALGDS RALY RAMP1 RANBP1 RANBP10 RANBP2 RANBP3 RANBP3-DT RAP1A RAP1B RAP1GAP RAP1GDS1 RAP2A RAP2B RAP2C RAPGEF6
RARA RARS1 RARS2 RASA1 RASD1 RASGRF1 RASGRF2 RASIP1 RASSF1 RASSF1-AS1 RASSF4 RASSF5 RASSF7 RBBP4 RBBP6 RBBP9 RBFOX2 RBKS RBL2 RBM14 RBM14-RBM4 RBM15 RBM15B RBM17 RBM18
RBM19 RBM22 RBM23 RBM26 RBM26-AS1 RBM27 RBM27-POU4F3 RBM28 RBM34 RBM39 RBM45 RBM4B RBM6 RBMS1 RBMX RBP4 RBPJ RBSN RBX1 RC3H1 RC3H1-DT RC3H2 RCAN1 RCAN3 RCBTB1
RCC1 RCC1L RCCD1 RCHY1 RCL1 RCN1 RCOR1 RCOR2 RCOR3 RDH10 RDH10-AS1 RDH14 RECQL5 REEP3 RELB RELL1 RELT RENBP REPIN1 REPS1 RER1 RERE RESF1 RESP18 RETREG2
RETREG3 RETSAT REV1 REX1BD REXO1 RF02164 RFC1 RFC2 RFC3 RFC4 RFC5 RFESD RFFL RFNG RFPL2 RFT1 RFX2 RFX4 RFX5 RFX5-AS1 RGCC RGL2 RGMB RGMB-AS1 RGN
RGP1 RGPD8 RGS14 RGS19 RGS3 RGS5 RGS9 RHBDF1 RHBDF2 RHBG RHCE RHNO1 RHOA RHOB RHOBTB2 RHOBTB3 RHOG RHOJ RHOT1 RHOT2 RIC8A RIDA RIF1 RILP RIMOC1
RIN1 RING1 RINT1 RIOK1 RIOK2 RIOK3 RIOX1 RIPK1 RIT1 RITA1 RLF RLIG1 RLIM RMC1 RMDN2 RMI2 RMND1 RMND5A RMP64 RMRP RN7SKP114 RN7SKP130 RN7SKP175 RN7SKP92 RN7SL1
RN7SL160P RN7SL2 RN7SL3 RN7SL521P RN7SL525P RN7SL635P RN7SL736P RN7SL774P RN7SL832P RN7SL850P RNA5SP146 RNA5SP21 RNA5SP237 RNA5SP283 RNA5SP40 RNA5SP60 RNASEH1 RNASEH1-DT RNASEH2A RNASEK RNASEK-C17orf49 RNF103 RNF103-CHMP3 RNF11 RNF111
RNF115 RNF121 RNF123 RNF126 RNF128 RNF13 RNF130 RNF145 RNF146 RNF149 RNF157-AS1 RNF166 RNF170 RNF181 RNF185 RNF187 RNF19B RNF2 RNF213 RNF213-AS1 RNF215 RNF220 RNF227 RNF24 RNF34
RNF38 RNF4 RNF41 RNF43 RNF44 RNF5 RNF8 RNFT2 RNMT RNU1-1 RNU1-6P RNU11 RNU12 RNU2-17P RNU2-2 RNU2-63P RNU4-1 RNU4-2 RNU5A-1 RNU5B-1 RNU5D-1 RNU5E-1 RNU5E-4P RNU5F-1 RNU6-1
RNU6-1106P RNU6-1301P RNU6-323P RNU6-563P RNU6-7 RNU6-728P RNU6-8 RNU6-880P RNU6-92P RNU7-1 RNU7-160P RNU7-27P RNVU1-14 RNVU1-15 RNVU1-19 RNVU1-28 RNVU1-6 RNY4P10 RO60 ROBO1 ROBO4 ROCK1P1 ROMO1 RORA RORA-AS1
RORC RP9 RPA1 RPAP2 RPAP3 RPF2 RPGRIP1L RPH3A RPL10A RPL12 RPL13A RPL13P5 RPL17 RPL17-C18orf32 RPL18 RPL19 RPL21 RPL21P43 RPL22L1 RPL23 RPL23AP21 RPL23AP5 RPL23AP82 RPL24 RPL26L1
RPL26L1-AS1 RPL27 RPL27A RPL28 RPL29 RPL31 RPL34 RPL34-DT RPL35 RPL35A RPL36 RPL36A RPL36A-HNRNPH2 RPL36AL RPL37 RPL37A RPL37A-DT RPL38 RPL4 RPL41 RPL4P6 RPL5 RPL7 RPL7A RPL7AP6
RPL8 RPL9 RPL9P14 RPLP0 RPLP2 RPP21 RPP25L RPP30 RPRD1B RPS10 RPS10-NUDT3 RPS11 RPS12 RPS14 RPS15 RPS15A RPS16 RPS17 RPS18 RPS19BP1 RPS2 RPS20 RPS24 RPS25 RPS26
RPS27 RPS27L RPS27P30 RPS28 RPS29 RPS3 RPS3A RPS4X RPS4XP14 RPS4XP16 RPS4Y1 RPS5 RPS6 RPS6KA1 RPS6KA3 RPS6KC1 RPS7 RPS8 RPSA RPSAP31 RPTOR RPUSD4 RRAGA RRAGB RRAGC
RRAGC-DT RREB1 RRP1 RRP15 RRP1B RRP36 RRP7A RRP7BP RRP8 RRS1 RRS1-DT RSAD2 RSBN1 RSL1D1 RSPH3 RSPRY1 RSRC1 RSU1 RTBDN-AS1 RTKN RTL10 RTN4 RUBCN RUNDC3A RUSC2
RUSF1 RUSF1-DT RUVBL1 RWDD1 RWDD2B RWDD3 RWDD3-DT RXFP3 RXRB S100A2 S100A6 S100P S100PBP S1PR4 SAA4 SAAL1 SAC3D1 SACK1G SACM1L SAE1 SAFB SAFB2 SAMD10 SAMD15 SAMD4A
SAMD8 SAMM50 SAP18 SAP30 SAP30-DT SAP30BP SAR1A SAR1B SARAF SARDH SARNP SARS1 SARS2 SART1 SART3 SASH1 SAT1 SAT1-DT SAT2 SATB2 SAV1 SAXO1 SAXO2 SBDS SBNO1
SBNO2 SC5D SCAF11 SCAI SCAMP3 SCAMP4 SCAMP5 SCAND1 SCAND3 SCAND3-AS1 SCAP SCAPER SCARNA16 SCARNA18B SCARNA2 SCAT1 SCD SCFD1 SCFD2 SCG2 SCG3 SCG5 SCGB2B2 SCGN SCIRT
SCLT1 SCLY SCMH1-DT SCML2 SCML4 SCN2A SCN4B SCN9A SCNN1D SCO2 SCOC SCP2 SCPEP1 SCRN2 SCRT1 SCTR-AS1 SCUBE1 SDAD1 SDAD1P1 SDC1 SDC4 SDCBP SDCBP2 SDCCAG8 SDE2
SDF2 SDF4 SDHAF3 SDHAP2 SDHAP3 SDHAP4 SDHC SDK2 SDR39U1 SEC11C SEC13 SEC14L1 SEC14L5 SEC14L6 SEC16A SEC1P SEC22B SEC22C SEC23A SEC23IP SEC24A SEC31A SEC62 SEC63 SECISBP2
SECISBP2L SECTM1 SEH1L SEL1L SEL1L3 SELENOF SELENOH SELENOOLP SELENOP SELENOT SEMA3G SEMA4B SEMA4C SEMA6A SENP1 SENP3 SENP6 SENP8 SEPSECS SEPTIN10 SEPTIN11 SEPTIN7P13 SEPTIN7P2 SEPTIN9 SERF2
SERINC4 SERP1 SERPINA1 SERPINA10 SERPINA11 SERPINA12 SERPINA3 SERPINE1 SERPINF1 SERTAD2 SERTAD3 SERTAD3-AS1 SESN1 SET SETD2 SETD4 SETD5 SETD6 SETD9 SEZ6 SEZ6L2 SF3A1 SF3A2 SF3A3 SF3B1
SF3B6 SFI1 SFPQ SFT2D3 SFXN2 SFXN4 SFXN5 SGK3 SGO1 SGPP1 SGSH SGSM2 SGTA SH2B1 SH2B2 SH2B3 SH2D4A SH2D5 SH3BGR SH3BP2 SH3D19 SH3GL1 SH3GLB1 SH3GLB2 SH3KBP1
SH3PXD2A SH3TC1 SH3YL1 SHANK2 SHBG SHC2 SHF SHFL SHLD2 SHMT1 SHMT2 SHPK SHQ1 SIAE SIAH1 SIAH2 SIDT2 SIGIRR SIK3 SIL1 SIN3A SIRAL1 SIRT1 SIRT6 SIVA1
SIX4 SIX5 SKA1 SKAP2 SKI SKIC3 SKIDA1 SKIL SKP1 SKP2 SLAIN1 SLAIN2 SLBP SLC11A2 SLC12A1 SLC12A2 SLC12A2-DT SLC12A6 SLC12A7 SLC13A3 SLC13A5 SLC15A4 SLC16A1 SLC16A13 SLC16A3
SLC16A5 SLC17A2 SLC17A5 SLC17A6 SLC17A9 SLC19A1 SLC1A5 SLC20A1 SLC20A2 SLC22A10 SLC22A11 SLC22A23 SLC24A1 SLC25A10 SLC25A12 SLC25A13 SLC25A15 SLC25A16 SLC25A18 SLC25A20 SLC25A22 SLC25A23 SLC25A25 SLC25A26 SLC25A28
SLC25A3 SLC25A30 SLC25A32 SLC25A33 SLC25A36 SLC25A38 SLC25A4 SLC25A40 SLC25A44 SLC25A45 SLC25A46 SLC25A5 SLC25A5-AS1 SLC25A51 SLC26A1 SLC26A11 SLC26A2 SLC27A5 SLC28A1 SLC29A1 SLC2A3 SLC2A4 SLC2A4RG SLC2A8 SLC2A9
SLC2A9-AS1 SLC30A5 SLC30A6 SLC30A6-DT SLC30A7 SLC31A1 SLC31A2 SLC33A1 SLC34A1 SLC34A3 SLC35A5 SLC35B1 SLC35B2 SLC35C1 SLC35E2B SLC35E3 SLC35F1 SLC35F2 SLC35F5 SLC35F6 SLC36A1 SLC37A3 SLC37A4 SLC38A1 SLC38A10
SLC38A11 SLC38A12 SLC38A2 SLC38A4-AS1 SLC38A5 SLC38A6 SLC38A7 SLC38A9 SLC39A11 SLC39A13 SLC39A14 SLC39A3 SLC39A5 SLC39A7 SLC39A8 SLC3A2 SLC41A3 SLC43A1 SLC44A1 SLC44A4 SLC45A4 SLC49A3 SLC49A4 SLC4A2 SLC51A
SLC51B SLC5A2 SLC60A2 SLC60A2-DT SLC61A1 SLC67A1 SLC68A1 SLC6A12 SLC6A6 SLC71A1 SLC71A2 SLC7A11 SLC7A5 SLC7A6 SLC7A6OS SLC7A7 SLC8A2 SLC8B1 SLC9A1 SLC9A3-OT1 SLC9A5 SLC9A7 SLC9A8 SLC9B1 SLCO2A1
SLCO2B1 SLCO4A1 SLCO4A1-AS1 SLF1 SLF2 SLIRP SLIRP-OT1 SLMAP SLX4 SLX9 SMAD2 SMAD3 SMAD3-AS1 SMAD4 SMAD5 SMAD6 SMAD7 SMAGP SMARCA2 SMARCA4 SMARCAD1 SMARCAD1-DT SMARCAL1 SMARCC1 SMARCC2
SMARCD1 SMARCD2 SMC3 SMC6 SMCHD1 SMCR8 SMDT1 SMG1 SMG1P1 SMG1P3 SMG5 SMG7 SMG7-AS1 SMG8 SMIM12 SMIM14 SMIM14-DT SMIM15 SMIM19 SMIM2-AS1 SMIM26 SMIM29 SMIM30 SMIM7 SMNDC1
SMOC1 SMOX SMPD3 SMPD4 SMPD4BP SMPDL3A SMTN SMURF1 SMURF2 SMYD4 SNAI1 SNAI3 SNAP23 SNAP25-AS1 SNAP29 SNAP47 SNAPC2 SNAPC3 SND1 SNHG1 SNHG10 SNHG11 SNHG12 SNHG16 SNHG17
SNHG19 SNHG20 SNHG21 SNHG25 SNHG29 SNHG3 SNHG31 SNHG4 SNHG5 SNHG7 SNHG8 SNIP1 SNN SNORA13 SNORA16A SNORA21 SNORA24 SNORA26 SNORA50C SNORA78 SNORD101 SNORD104 SNORD13 SNORD15A SNORD25
SNORD26 SNORD27 SNORD3J SNORD45C SNORD46 SNORD50B SNORD54 SNORD55 SNORD58B SNORD60 SNRK SNRNP27 SNRNP48 SNRPA SNRPA1 SNRPA1-DT SNRPB2 SNRPD1 SNRPD2 SNRPD3 SNRPE SNRPF SNRPF-DT SNRPG SNRPN
SNTG1 SNURF SNW1 SNX1 SNX10-AS1 SNX13 SNX15 SNX16 SNX18 SNX2 SNX24 SNX27 SNX3 SNX30 SNX30-DT SNX4 SNX8 SNX9 SOAT1 SOAT2 SOCS3 SOCS5 SOCS6 SOCS7 SOD1
SOD2 SON SORBS3 SORD2P SORL1 SORL1-AS1 SOS1 SOWAHC SOWAHD SOX12 SOX2-OT SOX6 SOX9 SOX9-AS1 SP140L SP3 SP5 SP9 SPA17 SPACA6 SPAG4 SPAST SPATA1 SPATA20 SPATS2L
SPCS1 SPCS2 SPECC1 SPECC1L SPECC1L-ADORA2A SPEN SPESP1 SPG11 SPG21 SPHK1 SPHK2 SPICE1 SPICP4 SPIDR SPIN1 SPINK9 SPMIP6 SPNS1 SPOCD1 SPON2 SPOP SPOUT1 SPPL3 SPRED2 SPRING1
SPRY1 SPRY2 SPRY4 SPRYD4 SPRYD7 SPTAN1 SPTBN1 SPTBN4 SPTLC2 SQOR SQSTM1 SRA1 SRARP SRBD1 SRC SRCAP SRCIN1 SREBF1 SREBF2 SREK1 SREK1IP1 SRFBP1 SRGAP1 SRGAP3 SRP14
SRP14-DT SRP19 SRP54 SRP72P1 SRP72P2 SRP9 SRPK1 SRPRA SRRD SRRM1 SRRM2 SRRM2-AS1 SRRM3 SRRT SRSF1 SRSF10 SRSF11 SRSF2 SRSF3 SRSF6 SRSF7 SRXN1 SS18L1 SSB SSBP1
SSBP3 SSBP4 SSH1 SSR1 SSR2 SSR3 SSR4 SSRP1 SSTR5 SSTR5-AS1 SSU72 SSU72-AS1 SSUH2 ST13 ST20 ST20-MTHFS ST6GAL1 ST6GALNAC6 STAB1 STAG1 STAG1-DT STAG2 STAG3L3 STAMBP STAP2
STARD13 STARD13-AS STARD3 STARD4 STARD5 STARD6 STARD9 STAT1 STAT2 STAT3 STAT5B STAT6 STAU1 STC2 STEAP1 STEEP1 STIL STIM1 STIP1 STK11IP STK17A STK17B STK24 STK25 STK32C
STK33 STK35 STK4 STK4-DT STMN1 STMN3 STMP1 STOM STOML2 STPG1 STRIP2 STRN STRN4 STT3A STT3A-AS1 STT3B STUB1 STUB1-DT STUM STX10 STX16 STX16-NPEPL1 STX17 STX18 STX18-AS1
STX2 STX3 STX4 STX5-DT STX6 STX8 STXBP1 STXBP2 STXBP4 STXBP5L STYXL1 SUB1 SUCO SUDS3 SUGCT SUGP1 SUGP2 SUGT1P3 SULF2 SULT1A2 SULT1C2 SULT2A1 SULT6B1 SUMO1 SUN2
SUOX SUPT16H SUPT3H SUPT4H1 SUPT5H SUPV3L1 SURF1 SURF2 SUV39H2 SVIL SVIL-AS1 SVIP SVOP SWI5 SYAP1 SYCE3 SYMPK SYN1 SYNCRIP SYNDIG1L SYNGAP1 SYNGR2 SYNGR4 SYNJ1 SYNRG
SYP SYT14 SYT4 SYT5 SYT7 SYT8 SYTL1 SZRD1 SZT2 TAB1 TACC2 TACC3 TACO1 TACR1-AS1 TADA1 TAF1 TAF11 TAF12 TAF1B TAF1C TAF2 TAF3 TAF4 TAF5 TAF8
TAF9 TAF9B TAFA2 TAFA4 TAGLN2 TAMALIN TANGO2 TANK TAOK2 TAPBP TAPBPL TARS3 TASOR2 TATDN1 TATDN2 TATDN3 TAX1BP1 TAX1BP3 TBC1D1 TBC1D12 TBC1D13 TBC1D15 TBC1D16 TBC1D17 TBC1D19
TBC1D20 TBC1D25 TBC1D31 TBC1D5 TBC1D8 TBC1D9 TBCB TBCC TBCCD1 TBCD TBCEL TBCK TBK1 TBL1X TBP TBPL1 TBX10 TBX3 TBX6 TCEA1 TCEA2 TCEAL1 TCEAL4 TCEAL8 TCEAL9
TCERG1 TCF19 TCF3 TCF7L2 TCFL5 TCIRG1 TCOF1 TCP11L2 TCTA TCTN1 TDG TDP1 TDP2 TDRKH TDRKH-AS1 TEAD3 TEAD4 TECPR2 TECR TEDC1 TEF TEFM TELO2 Telomerase-vert TENT2
TENT4A TENT4B TENT5B TERC TESC TESK2 TET1 TEX10 TEX12 TEX14 TEX14BP TEX2 TEX264 TF TFAP4 TFB1M TFDP1 TFE3 TFEB TFF1 TFIP11 TFIP11-DT TFPI TFRC TGDS
TGFA TGFBI TGFBR2 TGFBR3 TGFBR3L TGIF1 TGIF2 TGIF2-RAB5IF TGILR TGM2 TGM5 TGOLN2 THADA THAP11 THAP2 THAP4 THAP5 THAP6 THAP7 THAP7-AS1 THAP8 THBS4 THNSL1 THOC2 THOC5
THPO THRAP3 THRB THSD4 THUMPD1 THUMPD2 THUMPD3 THYN1 TIA1 TIAL1 TIGD1 TIGD2 TIGD4 TIGD5 TIGD6 TIMELESS TIMM10 TIMM10B TIMM13 TIMM17A TIMM22 TIMM29 TIMM44 TIMM50 TIMM8A
TIMMDC1 TIMP2 TINAGL1 TINF2 TIPARP TIPE1 TIPIN TJAP1 TJP2 TJP3 TK1 TK2 TKFC TKT TLCD1 TLCD3B TLE3 TLE6 TLL2 TLX2 TM2D1 TM2D3 TM7SF2 TM7SF3 TM9SF1
TM9SF3 TMA16 TMA7 TMBIM1 TMBIM6 TMC6 TMC7 TMC8 TMCC2 TMCC3 TMCO1 TMCO6 TMED1 TMED10 TMED8 TMEM101 TMEM102 TMEM109-DT TMEM11 TMEM11-DT TMEM116 TMEM121 TMEM123 TMEM126A TMEM126B
TMEM127 TMEM129 TMEM131 TMEM132A TMEM134 TMEM135 TMEM140 TMEM141 TMEM143 TMEM144 TMEM145 TMEM147 TMEM147-AS1 TMEM14A TMEM14C TMEM150A TMEM150B TMEM167B TMEM169 TMEM175 TMEM177 TMEM178B TMEM179 TMEM181 TMEM183A
TMEM184A TMEM186 TMEM198 TMEM203 TMEM205 TMEM214 TMEM222 TMEM232 TMEM242 TMEM243 TMEM245 TMEM248 TMEM255A TMEM256 TMEM258 TMEM263 TMEM263-DT TMEM268 TMEM30A-DT TMEM38A TMEM39A TMEM41A TMEM42 TMEM43 TMEM44
TMEM45B TMEM51 TMEM51-AS1 TMEM59L TMEM63A TMEM63B TMEM64 TMEM79 TMEM82 TMEM86A TMEM8B TMEM98 TMEM9B TMPPE TMPRSS3 TMPRSS9 TMX1 TMX3 TMX4 TNFAIP2 TNFAIP3 TNFRSF10B TNFRSF10C TNFRSF10D TNFRSF14
TNFRSF21 TNFSF12 TNFSF12-TNFSF13 TNFSF4 TNFSF9 TNKS2 TNKS2-DT TNNT1 TNPO1 TNPO2 TNRC18 TNRC6A TNRC6B TNRC6C TNS1 TNS2 TNS3 TOB1 TOB1-AS1 TOB2 TOE1 TOGARAM1 TOGARAM2 TOLLIP TOLLIP-DT
TOM1 TOM1L2 TOMM20 TOMM22 TOMM34 TOMM5 TOMM6 TOMM7 TOP3A TOP3B TOP6BL TOPORS TOR1A TOR1AIP1 TOR1AIP2 TOR3A TOR4A TOX3 TOX4 TP53 TP53BP2 TP53INP1 TP53INP2 TP53TG5 TPD52
TPD52L1 TPD52L2 TPH2 TPI1 TPK1 TPM1 TPM3 TPMT TPP1 TPP2 TPRA1 TPRG1L TPRKB TPST1 TPX2 TRA2B TRAF2 TRAF6 TRAF7 TRAIP TRAM1 TRAM2 TRAM2-AS1 TRAP1 TRAPPC10
TRAPPC12 TRAPPC2L TRAPPC3 TRAPPC4 TRAPPC6A TRAPPC6B TRAPPC8 TRAPPC9 TRGV7 TRIB1 TRIB3 TRIM24 TRIM25 TRIM26 TRIM28 TRIM32 TRIM33 TRIM37 TRIM39 TRIM41 TRIM44 TRIM47 TRIM50 TRIM52 TRIM67
TRIM69 TRIM74 TRIM8 TRIO TRIP11 TRIP4 TRIR TRMO TRMT1 TRMT10C TRMT11 TRMT112 TRMT2A TRMT5 TRMT6 TRMT61A TRNP1 TRPC4AP TRPC7 TRPM7 TRPV2 TRUB1 TSC1 TSC2 TSC22D1
TSC22D4 TSEN15 TSEN54 TSFM TSG101 TSGA10 TSHZ1 TSKU TSKU-AS1 TSLIG1 TSLIG2 TSLIG3B TSLIG3C TSNAX TSNAX-DISC1 TSNAX-DT TSNAXIP1 TSPAN10 TSPAN4 TSPAN9 TSPEAR-AS1 TSPYL2 TSR1 TSR2 TSR3
TSSK3 TSSK6 TST TTC1 TTC19 TTC21A TTC21B TTC23 TTC27 TTC3 TTC31 TTC33 TTC39A TTC39C TTC4 TTC7A TTI1 TTI2 TTL TTLL11 TTLL12 TTLL13 TTLL4 TTLL5 TTLL6
TTPAL TTR TTYH1 TUBA1B TUBA3FP TUBA4A TUBB TUBB2A TUBB3 TUBB4B TUBG1 TUBGCP3 TUBGCP5 TUBGCP6 TUFM TUFT1 TULP3 TULP4 TUT1 TUT7 TWF2 TWF2-DT TXLNA TXLNGY TXNDC11
TXNDC12 TXNDC15 TXNDC16 TXNDC5 TXNDC9 TXNIP TXNL1 TXNL4A TXNRD1 TXNRD2 TYMP TYSND1 TYW1 TYW5 TZMP1 U2SURP U2SURP-AS1 U47924.2 U8 U91324.1 UAP1L1 UBA1 UBA2 UBA5 UBA52
UBA6 UBA6-DT UBALD1 UBALD2 UBAP1 UBAP1L UBAP2 UBAP2L UBASH3B UBB UBC UBE2B UBE2D1 UBE2D2 UBE2D3 UBE2D4 UBE2F UBE2F-SCLY UBE2G2 UBE2I UBE2I-AS1 UBE2L3 UBE2O UBE2Q1 UBE2Q2P1
UBE2V1 UBE2V1P4 UBE2V2 UBE2Z UBE3C UBE3D UBE4B UBFD1 UBL5 UBN1 UBOX5 UBQLN1 UBQLN1-AS1 UBQLN4 UBR1 UBR4 UBR5 UBR7 UBXN1 UBXN10 UBXN2A UBXN6 UBXN7 UCHL3 UCHL5
UCKL1 UCN2 UFC1 UFD1-AS1 UFSP1 UGGT1 UGT1A1 UGT2A3 UGT2B10 UGT2B11-AS1 UGT2B4 UGT2B7 UHRF2 UICLM UIMC1 ULK3 ULK4 UMPS UNC13A UNC45A UNC50 UNC79 UNC80 UNC93B1 UNKL
UNKL-AS1 UPF2 UPP1 UPP2 UQCC1 UQCC4 UQCC5 UQCC6 UQCRC2 UQCRFS1-DT UQCRH UQCRQ URGCP URI1 UROD USF2 USH1G USHBP1 USP1 USP12 USP13 USP14 USP15 USP16 USP19
USP2 USP2-AS1 USP20 USP22 USP24 USP28 USP3 USP30 USP31 USP32 USP36 USP37 USP38 USP38-DT USP39 USP4 USP40 USP41P USP42 USP47 USP48 USP53 USP54 USP7 USP9X
USPL1 UTP11 UTP15 UTP18 UTP20 UTP25 UTP3 UTP4 UTP6 UTRN UTS2B UVRAG UVSSA UXS1 VAC14 VAPA VARS1 VARS2 VASN VAT1 VAV2 VCPKMT VDAC1 VDAC3 VEGFA
VEPH1 VEZT VGF VGLL4 VIL1 VILL VMA12 VMA21 VMA22 VMO1 VMP1 VN1R103P VNN3P VPS11 VPS13A-AS1 VPS16 VPS18 VPS25 VPS26A VPS26C VPS28 VPS29 VPS33A VPS35 VPS36
VPS41 VPS4B VPS51 VPS53 VPS72 VPS8 VPS9D1 VRK3 VSIG10 VSNL1 VTA1 VTN VTRNA1-1 VTRNA1-2 VTRNA1-3 VWA7 VWA8 VWA8-AS1 VWC2L VWCE WAC WAPL WAPL-DT WARS1 WARS2
WARS2-AS1 WAS WASF1 WASHC2A WASHC2C WASHC2FP WASHC4 WASHC5 WBP1 WBP2 WDFY1 WDHD1 WDR1 WDR11 WDR11-DT WDR19 WDR25 WDR26 WDR27 WDR33 WDR36 WDR37 WDR41 WDR43 WDR45
WDR45B WDR47 WDR59 WDR6 WDR62 WDR7 WDR74 WDR75 WDR81 WDR83 WDR83OS WDR90 WDR93 WDSUB1 WEE1 WEE2-AS1 WFDC3 WFIKKN1 WFS1 WHAMM WIPI1 WIPI2 WIZ WRAP53 WSB1
WSB2 WTAP WWC1 WWC2 WWOX WWP2 XBP1 XKR9 XNDC1N XPC XPNPEP3 XPO4 XPO5 XPO6 XPOT XRCC2 XRCC3 XRCC6 XRN1 XRN2 XRRA1 XTBD1 XXYLT1 XYLB YAF2
YAP1 YARS1 YBX1 YBX1P7 YBX3 YIF1A YIPF1 YIPF2 YIPF3 YIPF6 YJU2 YJU2B YKT6 YME1L1 YOD1 YPEL1 YPEL2 YPEL3 YPEL3-DT YPEL5 YTHDF1 YTHDF2 YWHAE YWHAQ YY1
Y_RNA Z82244.2 Z93241.1 Z93930.2 Z93930.3 Z95114.4 Z99572.1 ZAP70 ZAR1L ZBBX ZBED5-AS1 ZBED6 ZBED8 ZBED8L ZBTB1 ZBTB10 ZBTB12 ZBTB20 ZBTB24 ZBTB25 ZBTB34 ZBTB35 ZBTB37 ZBTB38 ZBTB4
ZBTB40 ZBTB42 ZBTB45 ZBTB9 ZC3H11A ZC3H12A ZC3H15 ZC3H18 ZC3H3 ZC3H4 ZC3H6 ZC3H7A ZC3H7B ZC3HC1 ZCCHC10 ZCCHC2 ZCCHC4 ZCCHC7 ZCCHC8 ZCCHC9 ZCRB1 ZCWPW1 ZDHHC1 ZDHHC18 ZDHHC20
ZDHHC4 ZDHHC5 ZER1 ZFAND1 ZFAND6 ZFAT ZFHX2 ZFHX3 ZFP30 ZFP36 ZFP36L2 ZFP41 ZFP62 ZFP90 ZFPL1 ZFPM1 ZFR ZFTRAF1 ZFX ZFX-AS1 ZFYVE1 ZFYVE21 ZFYVE26 ZFYVE27 ZGPAT
ZGRF1 ZHX1 ZHX1-C8orf76 ZIM2 ZIM2-AS1 ZKSCAN1 ZKSCAN2 ZKSCAN4 ZKSCAN7 ZKSCAN8 ZMAT1 ZMAT3 ZMIZ1-AS1 ZMPSTE24 ZMYND8 ZNF100 ZNF101 ZNF106 ZNF107 ZNF12 ZNF133 ZNF136 ZNF138 ZNF143 ZNF143-AS1
ZNF146 ZNF148 ZNF155 ZNF165 ZNF174 ZNF180 ZNF2 ZNF20 ZNF202 ZNF205 ZNF207 ZNF212 ZNF213-AS1 ZNF217 ZNF219 ZNF221 ZNF225 ZNF225-AS1 ZNF23 ZNF232 ZNF232-AS1 ZNF24 ZNF248 ZNF250 ZNF252P
ZNF253 ZNF26 ZNF267 ZNF268 ZNF276 ZNF28 ZNF280A ZNF280C ZNF280D ZNF281 ZNF282 ZNF286A ZNF292 ZNF296 ZNF3 ZNF316 ZNF318 ZNF322 ZNF324 ZNF326 ZNF331 ZNF333 ZNF337 ZNF337-AS1 ZNF343
ZNF346 ZNF354A ZNF354B ZNF382 ZNF385A ZNF397 ZNF398 ZNF407 ZNF407-AS1 ZNF410 ZNF416 ZNF417 ZNF419 ZNF420 ZNF425 ZNF438 ZNF443 ZNF451 ZNF460 ZNF468 ZNF473 ZNF484 ZNF485 ZNF490 ZNF491
ZNF500 ZNF501 ZNF503 ZNF503-AS2 ZNF507 ZNF512 ZNF514 ZNF517 ZNF524 ZNF527 ZNF528 ZNF528-AS1 ZNF529 ZNF529-AS1 ZNF543 ZNF544 ZNF554 ZNF555 ZNF557 ZNF564 ZNF565 ZNF57 ZNF579 ZNF580 ZNF581
ZNF587B ZNF593 ZNF596 ZNF598 ZNF600 ZNF609 ZNF615 ZNF620 ZNF621 ZNF622 ZNF627 ZNF628 ZNF638 ZNF644 ZNF649 ZNF652 ZNF652-AS1 ZNF664 ZNF668 ZNF669 ZNF670 ZNF670-ZNF695 ZNF672 ZNF674 ZNF674-AS1
ZNF689 ZNF696 ZNF7 ZNF706 ZNF709 ZNF71 ZNF713 ZNF721 ZNF737 ZNF740 ZNF747 ZNF747-DT ZNF764 ZNF766 ZNF767P ZNF771 ZNF775 ZNF775-AS1 ZNF776 ZNF778 ZNF778-DT ZNF780A ZNF781 ZNF782 ZNF783
ZNF787 ZNF79 ZNF791 ZNF792 ZNF8 ZNF8-DT ZNF8-ERVK3-1 ZNF800 ZNF821 ZNF823 ZNF827 ZNF84 ZNF84-DT ZNF843 ZNF865 ZNF875 ZNF878 ZNF91 ZNG1E ZNG1F ZNHIT3 ZNHIT6 ZNRF1 ZNRF2 ZNRF3
ZNRF3-AS1 ZPR1 ZSCAN12 ZSCAN16-AS1 ZSCAN2 ZSCAN26 ZSCAN32 ZSCAN9 ZSWIM7 ZW10 ZWILCH ZZZ3
